Organism: Homo sapiens
Source: Harmonizome dataset HPO Gene-Disease Associations
Set type: phenotype
Association: gene-phenotype associations by mapping disease genes to disease phenotypes
Measurement: association by data aggregation

Genes (557):
PRPF4, CEP290, LYST, TAT, FMR1, TTR, DUSP6, NDUFA9, RP9, NDUFAF1, ATCAY, POMGNT1, NSD1, ASPA, ZNF513, MOCS2, NDUFA1, TUBGCP6, COL2A1, ELP4, BRCA2, WHRN, NDP, BDNF, NDUFA12,
NELFA, TCTN3, HDAC8, CRYGC, DARS2, CSPP1, MITF, SLC52A2, ERCC1, NPHP1, PRPF3, MPLKIP, VPS13A, ATXN2, LRP5, ADGRV1, KMT2D, ATXN8OS, FANCE, FANCA, TCTN1, LARGE1, OCA2, SLC45A2, OFD1,
CYP1B1, PRX, NDUFAF5, MMACHC, CDHR1, RIT1, RPGR, TRIM32, TOPORS, CRYBB1, APTX, ALG2, GJA1, EEF2, AHI1, KLHL7, CLCN7, MARS2, CASK, GRM1, MAN2B1, NDUFAF3, PHGDH, STUB1, KIF7,
RAF1, SLX4, SIX6, ALX4, FOXRED1, RPGRIP1, ELOVL4, PROM1, NDUFB9, FANCC, ZFYVE26, LAMB2, ZFP90, MTPAP, FGF17, ABCB7, ARID1A, GATA3, ANK1, RAD21, HESX1, NALCN, PMP22, VPS13B, CPLANE1,
SLC19A3, KISS1R, MAP2K1, ESCO2, TMEM216, BEST1, SKI, SMARCE1, WFS1, NDUFAF6, HDAC9, SEMA3A, FANCL, IMPDH1, BEAN1, FOXC1, DPYD, PORCN, RAB18, SOX3, NDUFS2, NME1, A2ML1, NDUFAF4, NR2F1,
GMPPB, GNAS, MKKS, GFM1, SOS1, SDCCAG8, TTPA, PEX10, HARS2, SYT14, ATN1, PITX2, NDUFV1, MAP2K2, CABP4, NT5C2, DGUOK, PRDM16, L1CAM, SLC25A4, FANCD2, PRKCG, UCHL1, MTR, ACO2,
WDR35, RD3, LRMDA, CFAP418, SMC3, AP3B1, ADAR, BBS12, GABRD, NDUFS8, SNIP1, SDHA, PNPLA6, GUCA1B, KIF1C, SCN8A, NDUFS6, ATXN3, CNGB3, TTBK2, EPG5, ANTXR1, DHCR24, PRPS1, GBA1,
SLC7A14, NDUFS3, TNFSF11, CEP41, PDE6H, SAG, CHD7, CDH3, ABCA4, YARS2, CRYAA, PEX16, FA2H, SALL4, ATXN1, CNGA3, FXN, SMARCB1, GPR179, MOCS1, RHO, CLPP, RAD51C, RDH12, GJC2,
PEX5, KRAS, SLC38A8, PEX6, TMEM231, NSUN2, NAGA, PRPF6, LETM1, EFNB1, PDE6C, SLC33A1, MBTPS2, VHL, NDUFS7, ABHD5, FRMD7, TMEM126A, DARS1, RECQL4, KCNV2, FBXL4, ALMS1, RP1, MTFMT,
CRYBB2, NDUFA11, PDE6B, SERPINI1, CACNA1F, PROK2, ADGRG1, BLOC1S6, FAM161A, KCND3, SRD5A3, ROBO3, HS6ST1, FEZF1, IFT27, PRSS12, TBP, TPP1, PTPN11, NDUFV2, ROM1, MVK, CISD2, SLC19A2, RPE65,
GBA2, GAN, COX10, NUP62, PEX3, EXOSC3, TNFRSF11A, SURF1, GNAT2, PRICKLE2, COG4, FGF14, PEX1, TWNK, ARID1B, ARX, EYS, MTRFR, NSD2, SMC1A, CERKL, ANOS1, FANCF, CRYBA4, CHN1,
SOX10, IFT140, BBS10, CC2D2A, HMX1, DHCR7, FOXL2, PTPN22, TYR, MPC1, AIPL1, KDM6A, ERCC6, MCOLN1, SMARCA4, TGFB2, WT1, SH3TC2, SPG7, CACNB4, BBS5, LCA5, B4GALNT1, FANCM, SOX2,
BBS4, TAF2, ATXN10, PDP1, TCIRG1, COL11A1, RLBP1, PEX26, DPAGT1, FGFR1, DPP6, FANCB, CTDP1, SLC24A5, COQ2, ATP5F1A, TRPM1, COX15, MMADHC, TYRP1, BMP4, UROC1, MKS1, FANCI, NDUFS4,
NPHP4, ZNF423, CLRN1, ANO10, SIL1, MRE11, PEX13, CRX, CRYGD, AP4E1, TUBB3, ABHD12, DCX, PHYH, KCNAB2, PLP1, WDR11, MYO5A, OTX2, RUBCN, COL18A1, CRB1, ALG13, PROKR2, PRPF31,
HPS1, WWOX, PRPF8, NR2E3, MPZ, ERCC4, MPV17, OPHN1, GDF3, ATXN8, PRCD, KCNJ13, TULP1, LMNB1, HMGB3, ATOH7, PEX7, RBP3, TMEM138, NEK2, RP2, SCN1A, MTRR, SLC29A3, PIGN,
RNF216, IFT43, NAA10, HPS3, B3GLCT, NEU1, BCS1L, OPA3, SPRY4, TMEM67, ADSL, PEX12, WDR19, NSMF, NRAS, SPTBN2, LZTFL1, ATM, ACOX1, BCOR, GMPPA, HSPD1, KCNC3, BBS9, PLA2G6,
POLG, NDUFA2, NHS, CA4, MECP2, TCTN2, TFAP2A, SNRNP200, OCRL, INPP5E, OPN1MW, NDUFAF2, EBP, FANCG, BUB1B, PCYT1A, PDE6A, BRAF, PDE6G, PIK3R5, SIM1, NDUFA10, CDKL5, RPGRIP1L, BRIP1,
CHMP1A, LAMA1, TTC19, EGR2, VLDLR, PTCH1, AGK, KIZ, PDGFRB, DHDDS, ARL2BP, SLC12A6, MC1R, UBE3B, KIF2A, NRL, SNX10, ATXN7, CEP164, ARL13B, POLR3B, IDH3B, TUBB4A, HSD17B10, FLRT3,
LIG4, TINF2, NMNAT1, PDHA1, PHF6, ANKRD11, PEX11B, CNGB1, IGBP1, YAP1, LRP4, WDPCP, DPM1, CNNM4, NIPBL, TREX1, IL17RD, BBS7, BBIP1, PAX6, ITPR1, L2HGDH, SLC2A1, PCARE, TUFM,
ATP1A2, TACR3, HSD17B4, GPR143, LARS2, PDZD7, SETX, SPAST, TMEM237, SLC4A11, PRPH2, TUB, GJB1, PEX19, IFT122, OPN1LW, PIGT, KAT6B, GJA8, MAF, SLC35A2, NDUFS1, FIG4, GUCY2D, MAK,
PEX14, ERCC8, DLAT, RGR, SLC6A19, CLDN16, HARS1, ASAH1, USH2A, IMPG2, SEMA3E, SOST, TTC8, B9D1, EDNRB, GALC, SLC17A5, ARL6, PEX2, SACS, FSCN2, PAX2, SEMA4A, SLC16A2, SPATA7,
GDF6, NDUFB3, ATP2B3, FGF8, AARS2, CLP1, CAV1, IQCB1, BBS1, RNASET2, SLC9A6, CLDN19, DNM1L, LRAT, PRRT2, POLR3A, SPG11, NUBPL, UBE3A, CNGA1, OPA1, ELOVL5, MERTK, SOX11, AFG3L2,
PDE6D, PMM2, PALB2, CACNA1A, BBS2, MYO7A, OCLN

Gene list: abnormal involuntary eye movements
Anomalous movements of the eyes that occur without the subject wanting them to happen. (Human Phenotype Ontology, HP_0012547)
Link: http://compbio.charite.de/hpoweb/showterm?id=HP:0012547
